Cell type: B cells, Breast
Species: Mus musculus
Database: singleCellBase
Papers: Multiplexed activation of endogenous genes by CRISPRa elicits potent anti-tumor immunity | A bioorthogonal system reveals antitumour immune function of pyroptosis
Tissue: Breast

Markers, PMID 31611701 (5):
- Cd19 (CD19 antigen)
- Jxhain
- Ly6d (lymphocyte antigen 6 family member D)
- Ms4a1 (membrane-spanning 4-domains, subfamily A, member 1)
- Pax5 (paired box 5)

Markers, PMID 32188939 (4):
Cd19 Cd79a Cd79b Ebf1
